Organism: Homo sapiens
Source: KEA3, Cheng.PPI library
Content: binding partners compiled by Cheng and colleagues

Interacting proteins (211):
ACTA1 ADAP1 ADCY5 ADD3 ADRA1B AFAP1 AIP AKAP12 AKAP5 ANXA2 ANXA6 ANXA7 APLP2 ARHGEF1 ATP1A1 ATP2B1 ATP2B2 AVPR1A AVPR1B AVPR2 BCL2 BRAF BTG2 BTK C1QBP
CASR CAVIN2 CBL CD163 CD5 CD9 CDC42 CDKN2A CFTR CHAT CISH CORO1B CREM CTNNB1 CYTH2 DDX5 DGKD DGKZ DLG4 DLX3 DNM1 DVL2 EDF1 EEF1D EGFR
EIF2S1 EIF4E EIF4EBP1 ELAVL1 ENTPD5 EWSR1 EZR F11R FAS FLNA FLNC FSCN1 GABRB3 GABRG2 GABRR1 GABRR2 GFAP GFPT1 GIPC1 GJA1 GJB1 GMFB GNA12 GNA15 GPM6A
GRIA1 GRIA2 GRIA4 GRIN2B GRK2 GRM1 GRM5 GSK3A GSK3B H1-1 H1-2 H1-3 H1-4 H1-5 H3-4 H3C1 HABP4 HAND1 HAND2 HDAC6 HES1 HLA-A HMGB1 HMGN1 HMGN2
HSP90AA1 HSPA1A HSPB8 IKBKB INSR ITGB1 ITGB2 ITGB4 ITPKA ITPKB JAK1 KCNE1 KCNE4 KCNQ2 KIT KLF5 KRT18 LCK LMNA LMNB1 LNX1 LNX2 MARCKS MBP MGMT
MTOR MYLK MYOD1 NCF1 NFATC1 NFE2L2 NOS1 NR1H2 NRGN NUMB OCLN OGG1 OPRD1 PA2G4 PAM PATJ PDLIM7 PEA15 PEBP1 PFKFB2 PICK1 PLCB1 PLD1 PLD2 POLB
PPARA PPP1R14A PRKCE PRKCZ PRKG1 PSMB4 PTGIR PTPN11 PTPN6 RAC1 RACK1 RAF1 RALBP1 RARA RGS19 RGS2 RGS7 RHO RHOA RICTOR RIGI RPL10 RPS6KA2 RRAD SACM1L
SCN9A SCTR SDC2 SDC4 SEMG1 SEMG2 SHC1 SLC1A1 SLC6A9 SNAP23 SNAP25 SPAG1 SPP1 SRC STXBP1 STXBP3 SYK TEP1 TERT THOC5 TIAM1 TNNI3 TNNT2 TNP1 TNP2
TOP2A TP53 TRIM29 TRIM41 TRPC3 TYK2 VCL VTN XK YWHAG YWHAZ

Kinase: PRKCA (protein kinase C alpha)
